# PMC3266783 F2

Organism: Homo sapiens
Source: Enrichr library PFOCR Pathways 2023
Set type: genes read from a pathway figure of a published paper
Resource: https://pfocr.wikipathways.org/

Genes (9):
- BOC (BOC cell adhesion associated, oncogene regulated)
- GAS1 (growth arrest specific 1)
- GLI1 (GLI family zinc finger 1)
- GSK3B (glycogen synthase kinase 3 beta)
- HHIP (hedgehog interacting protein)
- KIF7 (kinesin family member 7)
- PTCH1 (patched 1)
- SMO (smoothened, frizzled class receptor)
- SPOP (speckle type BTB/POZ protein)

Study: PMC3266783
